microRNA set: otolith development (GO:0048840)
Species: Mus musculus
Database: miEAA, GO Annotations indirect mature

microRNAs (4):
- mmu-miR-3105-5p
- mmu-miR-149-5p
- mmu-miR-425-5p
- mmu-miR-335-3p
